hereditary mixed polyposis syndrome
Homo sapiens, GenCC gene-disease validity submissions

Identifier: MONDO:0011023

Genes (3):
- BMPR1A (bone morphogenetic protein receptor type 1A): supportive (autosomal dominant, Orphanet) PMID:16525031
- GREM1 (gremlin 1, DAN family BMP antagonist): definitive (autosomal dominant, ClinGen) PMID:10092300 PMID:12696020; supportive (autosomal dominant, Orphanet) PMID:22561515; definitive (autosomal dominant, G2P) PMID:22561515
- SCG5 (secretogranin V): definitive (autosomal dominant, ClinGen) PMID:8644741 PMID:9024286
